Organism: Saccharomyces cerevisiae
Source: YeastEnrichr library GO Biological Process 2018
Set type: genes annotated to a Gene Ontology biological process

Genes (14):
- CMP2 (calcineurin catalytic subunit A)
- CNA1 (calcineurin catalytic subunit A)
- CNB1 (calcineurin regulatory subunit B)
- CRD1 (cardiolipin synthase)
- CRZ1 (DNA-binding transcription factor CRZ1)
- FYV5 (Fyv5p)
- GIS4 (Gis4p)
- GLC7 (type 1 serine/threonine-protein phosphatase catalytic subunit GLC7)
- HRK1 (putative serine/threonine protein kinase HRK1)
- MDM31 (Mdm31p)
- MDM32 (Mdm32p)
- PTK2 (protein kinase PTK2)
- SKY1 (serine/threonine protein kinase SKY1)
- YPI1 (type 1 protein phosphatase-activating protein YPI1)

Gene set: ion homeostasis (GO:0050801)
